immunodeficiency 95
Homo sapiens, GenCC gene-disease validity submissions

Identifier: MONDO:0030692

Genes (1):
- IFIH1 (interferon induced with helicase C domain 1): limited (autosomal recessive, Ambry Genetics)
